# resistance to chemicals: decreased (sodium arsenate)

Organism: Saccharomyces cerevisiae S288C
Source: Saccharomyces Genome Database phenotype annotations

Genes whose perturbation gives this phenotype (82):
- VPS4 (AAA family ATPase VPS4): null, systematic mutation set PMID:17942904
- REF2 (RNA-processing protein REF2): null, systematic mutation set PMID:17942904
- SMI1 (Smi1p): null, systematic mutation set PMID:17942904
- SWI6 (transcriptional regulator SWI6): null, systematic mutation set PMID:17942904
- PDE2 (3',5'-cyclic-nucleotide phosphodiesterase PDE2): null, systematic mutation set PMID:17942904
- VPS20 (ESCRT-III subunit protein VPS20): null, systematic mutation set PMID:17942904
- PHO85 (cyclin-dependent serine/threonine-protein kinase PHO85): null, systematic mutation set PMID:17942904
- VPS16 (tethering complex subunit VPS16): null, systematic mutation set PMID:17942904
- CRD1 (cardiolipin synthase): null, systematic mutation set PMID:17942904
- SWI3 (Swi3p): null, systematic mutation set PMID:17942904
- VMA10 (H(+)-transporting V1 sector ATPase subunit G): null, systematic mutation set PMID:17942904
- HEM14 (oxygen-dependent protoporphyrinogen oxidase): null, systematic mutation set PMID:17942904
- NHX1 (bifunctional K:H/Na:H antiporter NHX1): null, systematic mutation set PMID:17942904
- TCM62 (Tcm62p): null, systematic mutation set PMID:17942904
- ERG3 (C-5 sterol desaturase): null, systematic mutation set PMID:17942904
- SPS2 (Sps2p): null, systematic mutation set PMID:17942904
- ETP1 (Etp1p): null, classical genetics, modest increase in sensitivity to As(V) at high concentrations PMID:35323907
- ATP12 (ATP synthase complex assembly protein ATP12): null, systematic mutation set PMID:17942904
- PEP3 (tethering complex subunit PEP3): null, systematic mutation set PMID:17942904
- VMA6 (H(+)-transporting V0 sector ATPase subunit d): null, systematic mutation set PMID:17942904
- MRPL11 (mitochondrial 54S ribosomal protein uL10m MRPL11): null, systematic mutation set PMID:17942904
- SNF7 (ESCRT-III subunit protein SNF7): null, systematic mutation set PMID:17942904
- SNF6 (Snf6p): null, systematic mutation set PMID:17942904
- GLO3 (ADP-ribosylation factor GTPase-activating protein): null, systematic mutation set PMID:17942904
- NIP100 (Nip100p): null, systematic mutation set PMID:17942904
- EOS1 (Eos1p): null, systematic mutation set PMID:17942904
- RVS167 (amphiphysin): null, systematic mutation set PMID:17942904
- VMA13 (H(+)-transporting V1 sector ATPase subunit H): null, systematic mutation set PMID:17942904
- DIA4 (putative serine--tRNA ligase DIA4): null, systematic mutation set PMID:17942904
- VMA4 (H(+)-transporting V1 sector ATPase subunit E): null, systematic mutation set PMID:17942904
- PGD1 (Pgd1p): null, systematic mutation set PMID:17942904
- VMA3 (H(+)-transporting V0 sector ATPase subunit c): null, systematic mutation set PMID:17942904
- AFT1 (DNA-binding transcription factor AFT1): null, systematic mutation set PMID:17942904
- DOA4 (ubiquitin-specific protease DOA4): null, systematic mutation set PMID:17942904
- VMA1 (H(+)-transporting V1 sector ATPase subunit A): null, systematic mutation set PMID:17942904
- SNF4 (AMP-activated serine/threonine-protein kinase regulatory subunit SNF4): null, systematic mutation set PMID:17942904
- PHO86 (Pho86p): null, systematic mutation set PMID:17942904
- VMA11 (H(+)-transporting V0 sector ATPase subunit c'): null, systematic mutation set PMID:17942904
- PEP12 (SNAP receptor PEP12): null, systematic mutation set PMID:17942904
- COG1 (Golgi transport complex subunit COG1): null, systematic mutation set PMID:17942904
- COQ6 (putative N,N-dimethylaniline monooxygenase COQ6): null, systematic mutation set PMID:17942904
- VPS25 (ESCRT-II subunit protein VPS25): null, systematic mutation set PMID:17942904
- ARD1 (peptide alpha-N-acetyltransferase complex A subunit ARD1): null, systematic mutation set PMID:17942904
- VPS3 (CORVET complex subunit VPS3): null, systematic mutation set PMID:17942904
- THR1 (homoserine kinase): null, systematic mutation set PMID:17942904
- VMA5 (H(+)-transporting V1 sector ATPase subunit C): null, systematic mutation set PMID:17942904
- VMA8 (H(+)-transporting V1 sector ATPase subunit D): null, systematic mutation set PMID:17942904
- PEP7 (phosphatidylinositol-3-phosphate binding protein): null, systematic mutation set PMID:17942904
- RML2 (mitochondrial 54S ribosomal protein uL2m RML2): null, systematic mutation set PMID:17942904
- BRO1 (Bro1p): null, systematic mutation set PMID:17942904
- AAT2 (aspartate transaminase AAT2): null, systematic mutation set PMID:17942904
- SRB8 (Srb8p): null, systematic mutation set PMID:17942904
- SLA1 (cytoskeletal protein-binding protein SLA1): null, systematic mutation set PMID:17942904
- MRPS16 (mitochondrial 37S ribosomal protein bS16m MRPS16): null, systematic mutation set PMID:17942904
- VPS61 (Dubious open reading frame; unlikely to encode a functional protein, based on available experimental and comparative sequence data; not conserved in closely related Saccharomyces species; 4% of ORF overlaps the verified gene RGP1; deletion causes a vacuolar protein sorting defect): null, systematic mutation set PMID:17942904
- COQ2 (4-hydroxybenzoate octaprenyltransferase): null, systematic mutation set PMID:17942904
- RVS161 (amphiphysin-like protein RVS161): null, systematic mutation set PMID:17942904
- SNF2 (SWI/SNF catalytic subunit SNF2): null, systematic mutation set PMID:17942904
- VMA2 (H(+)-transporting V1 sector ATPase subunit B): null, systematic mutation set PMID:17942904
- GRX5 (monothiol glutaredoxin GRX5): null, systematic mutation set PMID:17942904
- ATP23 (putative metalloprotease): null, systematic mutation set PMID:17942904
- MRP13 (mitochondrial 37S ribosomal protein mS44 MRP13): null, systematic mutation set PMID:17942904
- FMC1 (Fmc1p): null, systematic mutation set PMID:17942904
- MSN5 (karyopherin MSN5): null, systematic mutation set PMID:17942904
- NUM1 (Num1p): null, systematic mutation set PMID:17942904
- RNR4 (ribonucleotide-diphosphate reductase subunit RNR4): null, systematic mutation set PMID:17942904
- YDJ1 (type I HSP40 co-chaperone YDJ1): null, systematic mutation set PMID:17942904
- VPH2 (Vph2p): null, systematic mutation set PMID:17942904
- PHO2 (Pho2p): null, systematic mutation set PMID:17942904
- DID4 (ESCRT-III subunit protein DID4): null, systematic mutation set PMID:17942904
- VPS33 (tethering complex ATP-binding subunit VPS33): null, systematic mutation set PMID:17942904
- VPS27 (ESCRT-0 subunit protein VPS27): null, systematic mutation set PMID:17942904
- PHO4 (phosphate-sensing transcription factor PHO4): null, systematic mutation set PMID:17942904
- VMA16 (H(+)-transporting V0 sector ATPase subunit c''): null, systematic mutation set PMID:17942904
- CSF1 (Csf1p): null, systematic mutation set PMID:17942904
- SOD2 (superoxide dismutase SOD2): null, systematic mutation set PMID:17942904
- CST6 (Cst6p): null, systematic mutation set PMID:17942904
- SSN3 (cyclin-dependent serine/threonine protein kinase SSN3): null, systematic mutation set PMID:17942904
- PTC1 (type 2C protein phosphatase PTC1): null, systematic mutation set PMID:17942904
- ERG2 (C-8 sterol isomerase ERG2): null, systematic mutation set PMID:17942904
- VMA21 (Vma21p): null, systematic mutation set PMID:17942904
- SNF1 (AMP-activated serine/threonine-protein kinase catalytic subunit SNF1): null, systematic mutation set PMID:17942904

Parent terms: is a resistance to chemicals: decreased
